Organism: Homo sapiens
Source: singleCellBase
Tissue: Heart

Markers, PMID 30290179 (3):
- CDH5 (cadherin 5)
- PECAM1 (platelet and endothelial cell adhesion molecule 1)
- TAL1 (TAL bHLH transcription factor 1, erythroid differentiation factor)

Markers, PMID 31835037 (37):
- VAMP5 (vesicle associated membrane protein 5)
- HSPG2 (heparan sulfate proteoglycan 2)
- COLEC11 (collectin subfamily member 11)
- NPR3 (natriuretic peptide receptor 3)
- TFPI (tissue factor pathway inhibitor)
- TMEM100 (transmembrane protein 100)
- SMOC1 (SPARC related modular calcium binding 1)
- IL33 (interleukin 33)
- LEPR (leptin receptor)
- POSTN (periostin)
- TM4SF1 (transmembrane 4 L six family member 1)
- PRCP (prolylcarboxypeptidase)
- SAT1 (spermidine/spermine N1-acetyltransferase 1)
- ECE1 (endothelin converting enzyme 1)
- CGNL1 (cingulin like 1)
- CD9 (CD9 molecule)
- IFITM3 (interferon induced transmembrane protein 3)
- CTHRC1 (collagen triple helix repeat containing 1)
- NPPC (natriuretic peptide C)
- QSOX1 (quiescin sulfhydryl oxidase 1)
- ECSCR (endothelial cell surface expressed chemotaxis and apoptosis regulator)
- ENG (endoglin)
- CDH11 (cadherin 11)
- PECAM1 (platelet and endothelial cell adhesion molecule 1)
- HYAL2 (hyaluronidase 2)
- PLVAP (plasmalemma vesicle associated protein)
- HLA-E (major histocompatibility complex, class I, E)
- GJA4 (gap junction protein alpha 4)
- TSPO (translocator protein)
- RAMP2 (receptor activity modifying protein 2)
- CALCRL (calcitonin receptor like receptor)
- NPDC1 (neural proliferation, differentiation and control 1)
- EMCN (endomucin)
- PROCR (protein C receptor)
- CLEC14A (C-type lectin domain containing 14A)
- FXYD5 (FXYD domain containing ion transport regulator 5)
- ESAM (endothelial cell adhesion molecule)

Markers, PMID 32227090 (2):
- VWF (von Willebrand factor)
- PECAM

Markers, PMID 32403949 (8):
ANO2, EMCN, LDB2, PITPNC1, PTPRB, RP11-767I20.1, ST6GALNAC3, VWF

Markers, PMID 32698686 (3):
MMRN2, SOX18, VWF

Markers, PMID 32810435 (6):
- PLVAP (plasmalemma vesicle associated protein)
- CDH5 (cadherin 5)
- CDH11 (cadherin 11)
- NPR3 (natriuretic peptide receptor 3)
- ADGRG6 (adhesion G protein-coupled receptor G6)
- HAPLN1 (hyaluronan and proteoglycan link protein 1)

Markers, PMID 32810435 (2):
APLN, CDH5

Markers, PMID 32810435 (2):
CDH5, LYVE1

Markers, PMID 33086873 (5):
- PI3 (peptidase inhibitor 3)
- PINE1
- SELE (selectin E)
- IL33R (interleukin 33 receptor)
- SER

Markers, PMID 33149301 (1):
PTPRC

Cell type: Endothelial cells, Heart
Subtypes: Capillary endothelial cells; Endocardium; Vascular endothelium; Lymphatic endothelium; Valve endothelial cells (VECs)
Papers: Single-Cell Transcriptomic Analysis of Cardiac Differentiation from Human PSCs Reveals HOPX-Dependent Cardiomyocyte Maturation | A Spatiotemporal Organ-Wide Gene Expression and Cell Atlas of the Developing Human Heart | The ACE2 expression in human heart indicates new potential mechanism of heart injury among patients infected with SARS-CoV-2 | Transcriptional and Cellular Diversity of the Human Heart | Single-Cell Transcriptomic Profiling of Vascular Smooth Muscle Cell Phenotype Modulation in Marfan Syndrome Aortic Aneurysm
